Organism: Homo sapiens
Source: KEA3, BioGRID 2021 library
Content: binding partners from BioGRID

Interacting proteins (8):
ELOB TSC22D4 IL16 PHF19 PDK1 RAP1B NEDD1 SNRNP70

Kinase: NRBP2 (nuclear receptor binding protein 2)
